Gene set: SMG1
Species: Homo sapiens
Database: Harmonizome dataset Kinase Library Serine Threonine Kinome Atlas
Description: SMG1 phosphatidylinositol 3-kinase-related kinase. This gene encodes a protein involved in nonsense-mediated mRNA decay (NMD) as part of the mRNA surveillance complex. The protein has kinase activity and is thought to function in NMD by phosphorylating the regulator of nonsense transcripts 1 protein. Alternatively spliced transcript variants have been described, but their full-length nature has yet to be determined. [provided by RefSeq, Mar 2013] (NCBI Entrez Gene Database, 23049)
Set type: kinase
Association: substrate-kinase associations from high-thorughput phosphoproteomics data
Measurement: protein phosphorylation by PSPA

Genes (100):
HIC1, LMO7, ATP8A1, IKBKB, GLYR1, NPM3, C18ORF21, RNF213, GCLC, RAD23A, CLNS1A, ALS2, HIF1A, MACF1, SCAP, MINK1, PBX1, AIRE, CHD3, MCPH1, SEC24D, LATS1, AKAP19, SDCBP, ATM,
ELAVL1, PALLD, POP4, SMC3, LAMTOR1, NKAP, OCLN, RPN2, ATRIP, RAD17, LDB3, ARHGAP18, PPP1CA, PPP1CC, RPS13, IRF8, ARHGAP6, SIM2, FAM171A1, RANBP9, PCBP2, PCBP1, ID3, PPP1CB, MYH9,
OGFR, MUC16, ZNF420, P2RY12, BUB1, PHF2, APBB1, UTP14A, SLC4A1AP, DNA2, TP53BP1, UPF1, DDX24, NBN, TIMM44, RIPK1, RIPK2, ZNRD2, EDC4, KLC4, NUMBL, RRP8, SLC4A2, SHFL, ATIC,
DENND4A, BTF3, GSTP1, ATP6V1C1, USPL1, FLNC, KIF14, NUMB, NFRKB, EYA3, TLN1, PARP1, NFAT5, CEP72, BRD2, SCAF11, CCDC9, CCDC88B, ACD, ATP5F1B, PRUNE1, HDLBP, TWF1, DDX1, KANSL1
